Highly proliferative cells, Endocardial cells
Homo sapiens, singleCellBase

Papers: Human pre-valvular endocardial cells derived from pluripotent stem cells recapitulate cardiac pathophysiological valvulogenesis
Tissue: Endocardial cells

Markers, PMID 31028265 (5):
TPX2 CENPF GTSE1 BIRC5 AURKA
